Compound: ALPELISIB
Species: Homo sapiens
Database: Probes & Drugs

Targets (12):
- ESR1 (estrogen receptor 1): modulator
- GAK (cyclin G associated kinase): biochemical pActivity 5.3
- MTOR (mechanistic target of rapamycin kinase): biochemical pActivity 5.83; cellular pActivity 5.52
- PI4KB (phosphatidylinositol 4-kinase beta): biochemical pActivity 7.41
- PIK3CA (phosphatidylinositol-4,5-bisphosphate 3-kinase catalytic subunit alpha): inhibitor; biochemical pActivity 8.3; cellular pActivity 7.1; drug target
- PIK3CB (phosphatidylinositol-4,5-bisphosphate 3-kinase catalytic subunit beta): inhibitor; biochemical pActivity 5.92; cellular pActivity 5.66
- PIK3CD (phosphatidylinositol-4,5-bisphosphate 3-kinase catalytic subunit delta): inhibitor; biochemical pActivity 6.54; cellular pActivity 6.1
- PIK3CG (phosphatidylinositol-4,5-bisphosphate 3-kinase catalytic subunit gamma): inhibitor; biochemical pActivity 6.6; cellular pActivity 6.82
- PIK3R1 (phosphoinositide-3-kinase regulatory subunit 1): biochemical pActivity 8.41
- PIK3R2 (phosphoinositide-3-kinase regulatory subunit 2): inhibitor
- PIK3R3 (phosphoinositide-3-kinase regulatory subunit 3): inhibitor
- PRKACG (protein kinase cAMP-activated catalytic subunit gamma): biochemical pActivity 5.7
